neuron projection guidance (GO:0097485)
Mus musculus, miEAA, GO Annotations indirect mature

microRNAs (34):
- mmu-let-7b-5p
- mmu-miR-149-5p
- mmu-miR-181a-5p
- mmu-miR-190a-5p
- mmu-miR-19b-3p
- mmu-miR-1b-5p
- mmu-miR-27a-3p
- mmu-miR-27b-3p
- mmu-miR-297b-3p
- mmu-miR-3076-5p
- mmu-miR-30e-5p
- mmu-miR-329-3p
- mmu-miR-340-5p
- mmu-miR-362-3p
- mmu-miR-466a-3p
- mmu-miR-466b-3p
- mmu-miR-466c-3p
- mmu-miR-466d-3p
- mmu-miR-466d-5p
- mmu-miR-466e-3p
- mmu-miR-466f-3p
- mmu-miR-466i-3p
- mmu-miR-466i-5p
- mmu-miR-466k
- mmu-miR-466l-5p
- mmu-miR-466m-3p
- mmu-miR-466o-3p
- mmu-miR-466p-3p
- mmu-miR-467g
- mmu-miR-672-5p
- mmu-miR-673-5p
- mmu-miR-675-3p
- mmu-miR-694
- mmu-miR-872-5p
